Organism: Rattus norvegicus
Source: Gene Ontology annotations
Aspect: molecular function
Evidence codes: IBA biological aspect of ancestor; IDA direct assay; IEA electronic annotation; IMP mutant phenotype; ISO sequence orthology; ISS sequence or structural similarity

Genes annotated directly (14):
- Kcna2: enables, IMP PMID:12127166
- Kcna3: enables, IMP PMID:14602579
- Kcna5: enables, IMP PMID:12127166; IMP PMID:15930148; ISO
- Kcnb1: enables, IMP PMID:12127166
- Kcnk10: enables, ISS; IBA; ISO
- Kcnk16: enables, IBA; ISO
- Kcnk18: enables, IBA; IEA; ISO
- Kcnk2: enables, IDA PMID:11319556; IDA PMID:26919430; IBA; ISO
- Kcnk3: enables, ISS; IBA; IEA; ISO
- Kcnk4: enables, ISS; IBA; IEA; ISO
- Kcnk5: enables, ISO
- Kcnk9: enables, ISS; IBA; IEA; ISO
- Kcnq1: enables, IDA PMID:11220365; IDA PMID:16133261; IBA; ISO
- Kcnt1: enables, IDA PMID:19412167; IBA

Genes annotated directly: enables, IBA (5):
Kcnk13, Kcnk12, Kcnk6, Kcnk7, Kcnt2

Further genes annotated to more specific terms (4):
Kcnip2 Kcnd2 Kcnd1 Kcnd3

GO term: outward rectifier potassium channel activity
Enables the transmembrane transfer of a potassium ion by an outwardly-rectifying voltage-gated channel. An outwardly rectifying current-voltage relation is one where at any given driving force the outward flow of K+ ions exceeds the inward flow for the opposite driving force.
Identifier: GO:0015271
Parent terms: is a voltage-gated potassium channel activity
Child terms with annotated genes: A-type (transient outward) potassium channel activity (4)
